Organism: Caenorhabditis elegans
Source: WormEnrichr library GO Cellular Component AutoRIF Predicted zscore
Set type: genes predicted for the term from their co-expression with genes already linked to it

Genes (200):
abts-3, aex-6, aexr-3, ags-3, anat-1, arl-8, arrd-17, arx-3, atp-4, atp-5, avr-14, B0507.2, B0546.4, C03B1.6, C05E11.3, C06E7.2, C09G9.1, C14C11.7, C27F2.4, C28H8.2, C29H12.6, cab-1, cah-6, cal-4, cap-1,
cap-2, ccb-1, cdgs-1, cdka-1, cest-19, cha-1, cks-1, cle-1, clip-1, cmd-1, cnb-1, cni-1, coa-3, cox-5A, cpna-5, dbt-1, DH11.5, dop-5, drap-1, dyn-1, eat-4, F07H5.4, F10E7.9, F13H10.8, F19C6.2,
F19C6.3, F28E10.1, F33G12.6, F35A5.8, F38B7.3, F41E6.5, F49C12.12, F52B11.2, F54E4.3, fath-1, fkb-1, fkb-2, flp-18, fnta-1, frh-1, frm-3, ftt-2, gar-2, gar-3, glc-3, glr-5, goa-1, gpa-7, gpla-1, grk-1,
gsp-1, H10E21.5, H35B03.1, hlh-30, hsb-1, idha-1, inx-1, isp-1, jamp-1, K09E9.4, kin-2, klu-2, let-60, let-607, let-70, lin-26, lpl-1, lst-2, M02E1.1, M117.1, maea-1, mag-1, magu-2, mfsd-6, mgl-3,
miz-1, mpk-1, mvk-1, nanp-1, natc-3, ncx-4, ndrr-2, nex-4, nfki-1, nhj-1, nhr-1, nhr-100, nhr-138, nhr-4, nhr-40, nlf-1, nlp-18, npr-2, npr-3, nrsn-1, nrx-1, nssp-60, nssp-70, otub-1, pdcd-2,
pde-3, pdf-1, pghm-1, pkc-1, pptr-1, praf-3, prx-14, ptl-1, R10E11.5, rab-3, rbf-1, rer-1, rgs-1, rgs-6, ric-7, rsbp-1, sad-1, sao-1, seb-3, sem-4, sipa-1, slc-25A10, slrp-1, snap-1, snf-11,
sng-1, snpn-1, snr-1, snt-1, snt-4, sol-1, spcs-2, sqv-3, sre-4, sto-4, sucl-1, sul-2, T06F4.1, T10B5.4, T12A7.2, T19C3.4, tag-120, tag-321, tbc-16, tpan-1, tram-1, ubc-13, ubc-21, unc-1, unc-103,
unc-108, unc-17, unc-18, unc-36, unc-41, unc-43, unc-7, unc-9, vha-13, vha-14, vha-19, vha-2, vha-8, W05H12.1, W09G3.8, Y22D7AL.10, Y52B11A.4, Y54E10BL.3, Y54G11A.9, Y55F3BR.6, Y57G11C.33, ZK265.7, ZK632.10, ZK632.9, ztf-27

Set: cytosolic part (GO:0044445)
